# atrophic scars

Organism: Homo sapiens
Source: Harmonizome dataset HPO Gene-Disease Associations
Set type: phenotype
Association: gene-phenotype associations by mapping disease genes to disease phenotypes
Measurement: association by data aggregation

Scars that form a depression compared to the level of the surrounding skin because of damage to the collagen, fat or other tissues below the skin. (Human Phenotype Ontology, HP_0001075)

Genes (14):
- SLC39A13 (solute carrier family 39 member 13)
- COL1A1 (collagen type I alpha 1 chain)
- COL5A1 (collagen type V alpha 1 chain)
- ITGB4 (integrin subunit beta 4)
- COL1A2 (collagen type I alpha 2 chain)
- LAMB3 (laminin subunit beta 3)
- LAMC2 (laminin subunit gamma 2)
- DST (dystonin)
- COL5A2 (collagen type V alpha 2 chain)
- COL3A1 (collagen type III alpha 1 chain)
- ITGA6 (integrin subunit alpha 6)
- B4GALT7 (beta-1,4-galactosyltransferase 7)
- COL7A1 (collagen type VII alpha 1 chain)
- LAMA3 (laminin subunit alpha 3)

Link: http://compbio.charite.de/hpoweb/showterm?id=HP:0001075
